Organism: Homo sapiens
Source: Enrichr library Rare Diseases GeneRIF Gene Lists
Set type: genes associated with a disease
Resource: https://www.ncbi.nlm.nih.gov/gene/about-generif

Genes (24):
- AAAS (aladin WD repeat nucleoporin)
- ASPA (aspartoacylase)
- BLM (BLM RecQ like helicase)
- CFTR (CF transmembrane conductance regulator)
- CTNNAL1 (catenin alpha like 1)
- DST (dystonin)
- ELP1 (elongator acetyltransferase complex subunit 1)
- ELP3 (elongator acetyltransferase complex subunit 3)
- FANCC (FA complementation group C)
- GBA1 (glucosylceramidase beta 1)
- MAPK8 (mitogen-activated protein kinase 8)
- MCOLN1 (mucolipin TRP cation channel 1)
- MIR203A (microRNA 203a)
- NOVA1 (NOVA alternative splicing regulator 1)
- RBM24 (RNA binding motif protein 24)
- S100A12 (S100 calcium binding protein A12)
- SERPINA1 (serpin family A member 1)
- SMPD1 (sphingomyelin phosphodiesterase 1)
- SNCA (synuclein alpha)
- SRSF3 (serine and arginine rich splicing factor 3)
- STMN2 (stathmin 2)
- TECPR2 (tectonin beta-propeller repeat containing 2)
- TPSAB1 (tryptase alpha/beta 1)
- TTR (transthyretin)

Gene list: Hereditary sensory and autonomic neuropathy 3
